ZNF705A (zinc finger protein 705A)
Homo sapiens, ChEA3 tissue library, liver

Content: genes co-expressed with the factor in samples of this tissue

Co-expressed genes (300):
CTC-312O10.2, CTD-2285G11.1, HMGN2P38, RP11-403I13.9, RSU1P3, RP11-10G12.2, UBE2L2, RP11-15B24.3, OR6M3P, PSMB3P2, RPL13P6, OR5BK1P, AC007228.8, HSFY2, PGBD4P3, HMGN2P27, ESRRAP2, BP-2171C21.2, FAM25A, RP11-403I13.4, RP11-157L3.6, RPL23AP51, DEFB109B, TRGV1, HCG22,
BMS1P21, RP11-342A23.1, RP11-885B4.2, ST3GAL1P1, PCBP2P1, RP11-343C2.7, TSSK1B, RP11-605P22.1, PFN1P3, RP11-382B18.5, XX-FW81066F1.2, OR10J7P, DEFB109D, CALML3, GLUD1P6, ST13P5, RP11-369J21.13, RP11-84A14.6, AC005779.2, RP11-343C2.9, RP11-307N16.6, RP4-614O4.11, AC010642.2, RP11-23J9.6, AC007389.1,
RP11-25H11.1, MED28P7, GPR79P, CLCP1, AC213203.1, FAM25BP, SPINK7, AC018735.1, MIPEPP3, RP11-505K9.4, CTD-2547E10.6, TEX12, MUC22, CTD-2666L21.1, FAM238A, CLCA4, CLDN34, RP11-407P15.1, LMAN1L, RP11-508N22.9, MRPL35P3, RP11-69H7.2, NUS1P2, RP11-98L12.2, AL365273.1,
ZNF705EP, IFITM4P, PTCHD3P1, RP11-475I24.9, PDE4DIPP4, RP11-478C6.2, API5P2, CCDC179, RPS21P4, SCGB1A1, FAM91A3P, SIGLEC22P, PFN1P6, ENPP7P4, SLC6A21P, RP3-465N24.5, RP11-697N18.3, PCBP2, RP11-1221G12.2, RP11-73B2.6, PPP1R2P2, STRIP1, ZP3RP, LRRC77P, OR2A1,
CCPG1, H3P4, FAM238B, RP11-236F9.2, RP11-346J10.2, CFAP99, IDI2, RP11-690I21.3, POLDIP2, BMS1P4, FAM91A1, RP11-1281K21.2, AC023908.1, RP11-123K3.4, SCAMP1, RP11-741G21.1, BMS1P7, AC010547.9, RP11-672F9.1, AP002884.2, SAA2-SAA4, ANKRD7, RP5-937E21.8, C5orf67, RP11-193F5.4,
MT1CP, ADRB3, FBP2, TRIM26BP, RP11-141C7.5, VPS11, AC092798.2, ULK4P2, RPSAP41, AC092835.2, RP11-303G3.6, ABHD16A, GCSHP3, CH17-478G19.2, FADS2B, CTD-2207L17.1, UBXN8, ENPP7P1, RPS10P28, AC243587.1, HMGN2P5, RNF2P1, CIBAR1P1, RP11-322E11.6, RPL23AP52,
RP11-128B16.5, RP11-403P17.5, RP11-727A23.1, RPL23AP11, YTHDF3, PFN1P4, GOLGA8M, RP11-23J9.7, AC018804.6, HMGB3P20, H3-7, HNRNPA1P62, RP11-723O4.3, AC144568.4, ASB15, SMURF2P1, AC000095.12, HNRNPA1P7, ANTXRLP1, OR5AK2, RP11-100G15.12, PDZK1P1, RP13-210D15.4, RP11-212P7.1, RPL23AP34,
LINC00674, ATE1OSP, VSTM2A, BMS1P3, HNRNPCP2, C3orf80, RBBP4P2, RP11-586K12.13, WASHC2FP, SPTLC1P1, AC073135.8, CICP6, RP11-795F19.5, CTD-2313N18.7, ANKRD20A17P, DYNLRB2, PSPC1P1, RP11-6B6.3, COX7BP2, OR6U2P, CCL27, CEP164P1, PKD1L3, RP11-206L10.8, NCOR1P1,
PTMAP4, RP3-454G6.2, SEC22B, OFD1P6Y, RP11-553K23.2, MT1DP, RP11-214K3.25, C1QTNF9B, RP1-302G2.5, HMGN2P28, FGF10, RP11-453E17.3, RP1-37E16.12, IMPA1P1, OR5BT1P, AC114737.3, SUGT1P1, CSNK2A3, PGA5, EEF1DP2, AC025263.3, RP11-456N14.6, KIAA0040, RP5-1065J22.4, RP11-104G3.2,
SLC30A5, ADAM20P1, ADAD2, ACSM5P1, GS1-124K5.8, RP11-574E24.3, SMIM2, OR5AK1P, GLUD1P2, RP11-77K12.5, RP11-27I1.4, RP11-248C1.3, YWHAEP7, RP11-266K4.1, OR7E47P, LA16C-306E5.2, GNRHR, PPP1R2, GJA9, RP11-58C22.1, GLUD1P3, ABCB1, CTC-490E21.12, ZFP92, RP11-330M2.4,
TRGV2, AC004381.8, NBPF5P, AC016582.2, RP11-262H14.11, RP11-1036E20.7, SLC39A12, PDXDC1, SVIL2P, IGKJ2, OR2C3, RP11-274B21.13, RP11-643G16.4, TMED11P, RP11-119D9.4, MT1X, IGHE, RP11-55J15.2, VN1R34P, ERICH6, RIOX1, CCDC150P1, PARGP1, RP11-74C1.2, RP11-848G14.2,
BMS1P2, ZNF839P1, AC093642.5, FDPSP7, NUP210P3, RP11-353N4.5, PPIEL, RP5-1173I20.1, LRTM3, LIAT1, ADIPOQ, RP11-360D2.1, HCG27, RP13-210D15.9, AC130709.1, RP4-777O23.3, HAPSTR1, SYNJ2BP-COX16, RP11-495P10.10, SPDYE18, RAB40AL, RP11-295H24.3, RP11-50E11.2, FXYD6-FXYD2, RP11-467J12.4
